# GOBP_MITOCHONDRIAL_FRAGMENTATION_INVOLVED_IN_APOPTOTIC_PROCESS

Organism: Mus musculus
Source: MSigDB 2026.2.Mm, GO biological process

mitochondrial fragmentation involved in apoptotic process

Members (13):
Fis1, Erbb4, Dnm1l, Atg3, Bnip3, Bax, Ptpmt1, Nptx1, Prkn, Ppp2r2b, Vps35, Bnip3l, Ccar2

Exact source: GO:0043653
